# T follicular helper cell differentiation

Organism: Canis lupus familiaris
Source: Gene Ontology annotations
Aspect: biological process
Evidence codes: IEA electronic annotation; ISS sequence or structural similarity

The process in which a relatively unspecialized T cell acquires specialized features of a mature T follicular helper cell.

Genes annotated directly (4):
- ICOS (inducible T cell costimulator): involved in, IEA
- ASCL2 (achaete-scute family bHLH transcription factor 2): involved in, IEA
- IL21 (interleukin 21): involved in, ISS; IEA
- GPR183 (G protein-coupled receptor 183): involved in, IEA

Identifier: GO:0061470
Synonyms: T-helper follicular cell differentiation
Parent terms: is a T-helper cell differentiation; is a exhausted T cell differentiation
